Transcription factor: NFIA (nuclear factor I A)
Species: Homo sapiens
Database: TransmiR v3, ChIP-seq

Level 1: binding at a predicted promoter (118):
- hsa-let-7c
- hsa-let-7g
- hsa-mir-101-2
- hsa-mir-10395
- hsa-mir-11401
- hsa-mir-1180
- hsa-mir-1185-1
- hsa-mir-1185-2
- hsa-mir-12119
- hsa-mir-12121
- hsa-mir-12128
- hsa-mir-12136
- hsa-mir-1225
- hsa-mir-1234
- hsa-mir-1256
- hsa-mir-125b-2
- hsa-mir-1284
- hsa-mir-1301
- hsa-mir-1302-10
- hsa-mir-1302-3
- hsa-mir-1302-5
- hsa-mir-146a
- hsa-mir-153-1
- hsa-mir-1827
- hsa-mir-23a
- hsa-mir-24-2
- hsa-mir-27a
- hsa-mir-3128
- hsa-mir-3142
- hsa-mir-3150b
- hsa-mir-3159
- hsa-mir-3180-1
- hsa-mir-3180-2
- hsa-mir-3180-3
- hsa-mir-3180-4
- hsa-mir-3180-5
- hsa-mir-3200
- hsa-mir-320e
- hsa-mir-3615
- hsa-mir-3680-2
- hsa-mir-3686
- hsa-mir-381
- hsa-mir-3925
- hsa-mir-422a
- hsa-mir-4256
- hsa-mir-4260
- hsa-mir-4309
- hsa-mir-4317
- hsa-mir-4429
- hsa-mir-4437
- hsa-mir-4489
- hsa-mir-4503
- hsa-mir-455
- hsa-mir-4640
- hsa-mir-4669
- hsa-mir-4678
- hsa-mir-4726
- hsa-mir-4728
- hsa-mir-4731
- hsa-mir-4734
- hsa-mir-4745
- hsa-mir-4750
- hsa-mir-4751
- hsa-mir-4790
- hsa-mir-4793
- hsa-mir-484
- hsa-mir-487b
- hsa-mir-5093
- hsa-mir-5186
- hsa-mir-5194
- hsa-mir-539
- hsa-mir-544a
- hsa-mir-548ac
- hsa-mir-548f-3
- hsa-mir-548s
- hsa-mir-548v
- hsa-mir-554
- hsa-mir-5690
- hsa-mir-5696
- hsa-mir-5703
- hsa-mir-580
- hsa-mir-603
- hsa-mir-6073
- hsa-mir-6080
- hsa-mir-611
- hsa-mir-612
- hsa-mir-636
- hsa-mir-6499
- hsa-mir-6506
- hsa-mir-6511a-2
- hsa-mir-655
- hsa-mir-6727
- hsa-mir-6745
- hsa-mir-6753
- hsa-mir-6762
- hsa-mir-6770-2
- hsa-mir-6775
- hsa-mir-6778
- hsa-mir-6787
- hsa-mir-6788
- hsa-mir-6791
- hsa-mir-6842
- hsa-mir-6845
- hsa-mir-6847
- hsa-mir-6849
- hsa-mir-6859-2
- hsa-mir-6871
- hsa-mir-6875
- hsa-mir-7-1
- hsa-mir-7-3
- hsa-mir-759
- hsa-mir-770
- hsa-mir-7974
- hsa-mir-885
- hsa-mir-889
- hsa-mir-939
- hsa-mir-9898
- hsa-mir-99a

Level 2: binding at a promoter supported by high-throughput data (48):
hsa-mir-1238 hsa-mir-1908 hsa-mir-1915 hsa-mir-3115 hsa-mir-6744 hsa-mir-6511a-1 hsa-mir-6770-3 hsa-mir-590 hsa-mir-3173 hsa-mir-5001 hsa-mir-1914 hsa-let-7e hsa-mir-1278 hsa-mir-99b hsa-mir-1289-1 hsa-mir-5009 hsa-mir-6859-3 hsa-mir-3150a hsa-mir-5094 hsa-mir-3680-1 hsa-mir-6802 hsa-mir-6737 hsa-mir-4515 hsa-mir-6810 hsa-mir-664a
hsa-mir-6516 hsa-mir-33a hsa-mir-6803 hsa-mir-1287 hsa-mir-3189 hsa-mir-4451 hsa-mir-582 hsa-mir-6770-1 hsa-mir-762 hsa-mir-4765 hsa-mir-6754 hsa-mir-624 hsa-mir-4758 hsa-mir-6511b-2 hsa-mir-3153 hsa-mir-3130-2 hsa-mir-125a hsa-mir-4775 hsa-mir-647 hsa-mir-6804 hsa-mir-4485 hsa-mir-6511b-1 hsa-mir-3144
